Organism: Mus musculus
Source: Gene Ontology annotations
Aspect: biological process
Evidence codes: ISO sequence orthology; ISS sequence or structural similarity

Genes annotated directly (2):
- Egr1 (early growth response 1): involved in, ISS; ISO
- Pdgfb (platelet derived growth factor subunit B): involved in, ISS; ISO

GO term: cellular response to mycophenolic acid
Any process that results in a change in state or activity of a cell (in terms of movement, secretion, enzyme production, gene expression, etc.) as a result of a mycophenolic acid stimulus.
Identifier: GO:0071506
Synonyms: cellular response to mycophenolate
Parent terms: is a response to mycophenolic acid; is a cellular response to oxygen-containing compound
